Organism: Mus musculus
Source: miEAA, GO Annotations indirect mature

microRNAs (111):
- mmu-miR-5101
- mmu-miR-3065-5p
- mmu-miR-466p-3p
- mmu-miR-362-5p
- mmu-miR-3473d
- mmu-miR-466d-5p
- mmu-miR-105
- mmu-miR-466l-5p
- mmu-miR-23a-3p
- mmu-miR-882
- mmu-miR-1298-5p
- mmu-miR-124-3p
- mmu-miR-466i-3p
- mmu-miR-467g
- mmu-miR-467a-5p
- mmu-miR-297a-5p
- mmu-miR-466b-3p
- mmu-miR-3083-5p
- mmu-miR-466a-3p
- mmu-miR-466m-3p
- mmu-miR-5119
- mmu-miR-122-5p
- mmu-miR-466g
- mmu-miR-495-3p
- mmu-miR-453
- mmu-miR-297c-5p
- mmu-miR-1b-5p
- mmu-miR-741-3p
- mmu-miR-145a-5p
- mmu-miR-466e-5p
- mmu-miR-344f-3p
- mmu-miR-31-5p
- mmu-miR-1198-5p
- mmu-miR-103-3p
- mmu-miR-714
- mmu-miR-297b-3p
- mmu-miR-301b-3p
- mmu-miR-9-5p
- mmu-miR-24-3p
- mmu-miR-669m-3p
- mmu-miR-1251-5p
- mmu-miR-511-3p
- mmu-miR-1947-5p
- mmu-let-7b-5p
- mmu-miR-1927
- mmu-miR-29b-3p
- mmu-miR-3071-5p
- mmu-miR-17-5p
- mmu-miR-29b-1-5p
- mmu-miR-185-5p
- mmu-miR-542-3p
- mmu-miR-434-3p
- mmu-miR-466e-3p
- mmu-miR-1187
- mmu-miR-2136
- mmu-miR-541-5p
- mmu-miR-3066-5p
- mmu-miR-29a-3p
- mmu-miR-466n-3p
- mmu-let-7e-5p
- mmu-miR-362-3p
- mmu-miR-3100-3p
- mmu-miR-15a-5p
- mmu-miR-23b-3p
- mmu-miR-466a-5p
- mmu-miR-712-5p
- mmu-miR-501-5p
- mmu-miR-128-3p
- mmu-miR-1192
- mmu-miR-758-3p
- mmu-miR-717
- mmu-miR-466f-3p
- mmu-miR-137-3p
- mmu-miR-290a-3p
- mmu-miR-340-5p
- mmu-miR-466o-3p
- mmu-miR-135a-5p
- mmu-miR-297b-5p
- mmu-let-7i-5p
- mmu-miR-34b-5p
- mmu-miR-881-3p
- mmu-miR-141-3p
- mmu-miR-466k
- mmu-miR-335-3p
- mmu-miR-466i-5p
- mmu-miR-292a-3p
- mmu-miR-99b-5p
- mmu-miR-199a-5p
- mmu-miR-200a-3p
- mmu-miR-181a-5p
- mmu-miR-98-5p
- mmu-miR-669b-5p
- mmu-miR-1950
- mmu-miR-3097-3p
- mmu-miR-3473b
- mmu-miR-329-3p
- mmu-miR-466p-5p
- mmu-miR-467f
- mmu-miR-135b-5p
- mmu-miR-140-5p
- mmu-miR-669f-3p
- mmu-miR-425-5p
- mmu-miR-149-5p
- mmu-miR-99a-5p
- mmu-miR-100-5p
- mmu-miR-3473a
- mmu-miR-223-3p
- mmu-miR-466d-3p
- mmu-miR-129-5p
- mmu-miR-466c-3p
- mmu-miR-674-5p

microRNA set: collagen fibril organization (GO:0030199)
